Set: NCI-H23
Species: Homo sapiens
Database: Harmonizome dataset Klijn et al., Nat. Biotechnol., 2015 Cell Line Gene CNV Profiles
Set type: cell line
Association: gene-cell line associations by copy number variation of gene across cell lines
Measurement: copy number variation by microarray

High copy number (1643):
LINC01114, MRPS9, TSLIG2, ECRG4, ST6GAL2, LOC285000, FHL2, POU3F3, GPR45, LINC01102, NCK2, LOC100287010, PANTR1, RGPD3, TGFBRAP1, LOC100506473, PLGLA, UXS1, RGPD4, SLC5A7, HSD17B4, FAM170A, RGPD4-DT, LOC100506191, LOC654342,
CHRAC1, GGT8P, AGO2, ACTR3BP2, SMIM43, PP12613, EXOSC9, CCNA2, COL22A1, LOC100134868, KCNK9, NCOR1P1, FAM182A, ANXA5, LINC01300, GPRIN2, TADA2B, LOC100129931, NPY4R, MIR663AHG, MIR663A, GRPEL1, MAP3K5, CFAP184, TBC1D14,
LINC00842, SLC34A2, QDPR, LOC728323, LOC100509490, FLJ38379, STX18-AS1, STX18, NSG1, GPR20, RAB28, LINC01096, NKX3-2, LINC01097, HSP90AB2P, LYAR, ZBTB49, PHOX2B, SLC4A5, CTNNA2, EMX1, RTKN, C2orf81, DCTN1, DCTN1-AS1,
WDR54, HMGA1P8, TMEM128, SFXN5, RAB11FIP5, EXOC6B, FAM86EP, OTOP1, HNRNPA1P33, BOD1L1, KIAA0232, SMIM20, CLRN2, C8orf33, FLJ36777, LRP5, HNMT, ZNF252P-AS1, RAD9A, TBC1D10C, PPP1CA, ZNF252P, C11orf24, INO80B-WBP1, WBP1,
MOGS, CCDC142, MRPL53, INO80B, TMED10P1, GABRA4, SEL1L3, GABRA2, CHST10, KCNIP4-IT1, LBX2, PCGF1, LBX2-AS1, TTC31, DQX1, TLX2, AUP1, LOXL3, HTRA2, DOK1, DYSF, FBXO41, SMYD5, PRADC1, CCT7,
FAM135B, PTK2, ZNF638-IT1, ZNF638, SHISA3, NOTO, LOC100289034, GABRB1, APLF, FBXO48, LONRF2, PPARGC1A, ATP8A1, MIR5091, CHKA, KMT5B, TBC1D19, LOC100130987, GPR152, TMEM134, FLJ45872, CABP4, CORO1B, PTPRCAP, RPS6KB2, CARNS1,
POLD4, CLCF1, GRK2, SSH3, ANKRD13D, CDK2AP2, AIP, PITPNM1, GSTP1, CABP2, BOLA3-DT, M1AP, BEND4, CCKAR, SPR, LOC100129104, STIM2, N4BP2, TGFA, SLC30A9, DCAF4L1, TMEM33, RBPJ, LOC286094, TBC1D1,
LIMCH1, GBA3, TG, RBM47, MIR4802, LOC344967, TET3, NDUFV1, ALMS1, BOLA3, MIR151A, MTHFD2, KDM2A, MOB1A, LOC100507201, TCIRG1, ACY3, LRRTM1, HPYR1, TBX10, GABRG1, ADGRA3, PAIP2B, ADD2, CHRNA9,
LOC100505912, DOC2GP, NUDT8, APBB2, PROM2, MRPS5, ZNF514, ZNF2, PROKR1, EGR4, C1D, FIGN, TIMCC, GRXCR1, TPRKB, POLE4, NAT8, NAT8B, LINC01124, SP5, SNRPG, UCHL1, LGI2, PCYOX1, MIR1285-2,
TIA1, KCTD8, MIR4449, SNORA26, DANCR, EFR3A, MIR4691, NDUFS8, COMMD8, SLA, ZNF721, ST3GAL1, SNAR-H, ANAPC4, SCN9A, MYT1L, PDS5A, RHOH, DNAAF10, CYP26B1, HK2, DUSP11, NSUN7, ABCA11P, ALMS1P1,
LOC100506827, SEPSECS-DT, MIR571, ZNF141, TEX261, ANKRD53, ALDH3B2, PXDN, OCIAD2, SCN1A, NFXL1, CNGA1, LRRTM4, XIRP2, COL12A1, EIF2AK3, SEPSECS, PPP6R3, PGM2, REG1A, REG1CP, REG3A, STAMBP, PIGG, C2orf78,
C2orf42, LINC01104, MAL, KCNIP3, ANKRD39, ANKRD23, SEMA4C, ALDH3B1, FAHD2A, DNAH6, SNRNP200, CIAO1, TMEM127, STARD7-AS1, STARD7, DHRS9, ANTXR1, FAM95A, FASTKD1, KLHL41, BBS5, ZFAT, RELL1, GAD1, SCN7A,
TLK1, ZCCHC4, ZFAT-AS1, CNNM3, ERICH2, REG3G, FAM178B, MIR4264, REG1B, TTC21B-AS1, TTC21B, LOC100506124, USP46-DT, USP46, FIGLA, BMP10, ZNF595, ADRA2B, ASTL, DUSP2, MPHOSPH10, KCNQ3, PPIG, NMS, MEIS1-AS3,
HTR1B, SEMA4F, OR7E91P, RMND5A, PI4K2B, NAGK, CD8A, MCEE, ARHGAP25, PNO1, PPP3R1, FOXI3, DTHD1, CLEC4F, MIR1255B1, TRIM43, VAX2, CORIN, ZNF876P, ATP6V1B1, ZNF732, ZNF718, SPMIP9, MIR4774, SLC10A4,
ZAR1, NWD2, OC90, CERS6, PHOSPHO2, CFAP210, LOC90784, FRYL, PTCD3, MIR4779, SNORD94, IMMT, POLR1A, MRPL35, PHOSPHO2-KLHL23, OCIAD1, ACTG2, ARAP2, GKN1, PLEK, GORASP2, NFU1, GFPT1, MIR5000, TRIM43B,
LOC1720, CSRNP3, COX7A2, CDC50A, NCAPH, ITPRIPL1, B3GALT1, LINC00342, METTL8, LRRC66, SPATA18, SGCB, DGUOK, CD8B, NIPAL1, PTTG2, STK39, MEIS1, KLF3-AS1, FUNDC2P2, SUCLG1, C1QTNF7, EIPR1, MIR3127, CNNM4,
CNNM3-DT, SHANK2-AS3, DNAAF11, FAM114A1, DRC1, LMAN2L, CD207, TLR10, TLR1, TLR6, MIR574, MTHFD1L, MIR3664, ANKRD36C, LRP2, CWH43, RFC1, NDRG1, LOC645949, CCN4, MIR5591, CERS6-AS1, WDR19, ABCB11, KLF3,
UNC93B1, DCAF17, TNFAIP8, MIR4778, LOC100132330, TXK, MIR4436A, ANKRD36BP2, RPIA, SNORA36C, AAK1, NRXN1, SCN2A, ATP10D, SHANK2, RNF103-CHMP3, GALNT3, SLC35F6, AFF3, KCNK3, LOC643085, TMEM131, MIR4801, LOC401127, C2orf92,
KLHL23, ACTR1B, ZAP70, TRABD2A, GPAT2, FAHD2CP, LYG1, EIF5B, TXNDC9, TACR1, TMEM156, REV1, PGCKA1, G6PC2, CHMP3, RNF103, MIR3686, KDM3A, GAL, LOC100507562, CPEB2, SSB, METTL5, UGDH-AS1, ZNF354C,
SMIM14, PCBP1, HHLA1, LINC01816, LOC100128857, FER1L5, PCBP1-AS1, KANSL3, DPYSL5, LOC100506804, DCUN1D4, LOC100508631, ZNF879, KLB, UBE2K, CNRIP1, KLHL5, LINC00299, TESMIN, ASPRV1, GRB14, SPC25, RPL9, NOSTRIN, FSHR,
LIAS, LOC100131510, ZBTB2, RNU6-46P, FAM86C2P, ANAPC1P1, LOC100507073, EIF2AK2, SCN3A, ASAP2, REEP1, MYO3B, COX5B, ANKRD36B, DYNC1I2, LOC100506123, LOC100130502, LINC00977, GALNT14, GKN2, LINC00298, ALK, CPT1A, FILIP1, KLHL29,
ST3GAL5, SLC25A12, MIR3126, BBS7, OTOF, SLAIN2, SMYD1, PDIA6, MRPL21, FABP1, MIR4780, UBR3, SLC38A11, IGHMBP2, KRCC1, UGDH, TRAPPC12, MXD1, SNORA70F, CEP68, COBLL1, SPRED2, WDR43, SILC1, ETAA1,
ATL2, FAM110C, LOC285768, TEC, ANKRD20A8P, SNORD92, SNORD53, FLJ41757, SIX2, THADA, RHOQ, TGOLN2, PHF20L1, VRK2, PIGF, CD109, HAT1, HRH2, SIX3, TMEM71, GPATCH11, CRIPT, QPCT, TCF7L1, ADCY8,
MIR4463, MYT1L-AS1, SLC66A3, SIX3-AS1, KLF11, PLGLB1, RGPD1, LINC01118, ROCK2, EXOC2, ALKAL2, SH3YL1, ACP1, METAP1D, EIF2B4, GTF3C2, SNX17, ZNF513, MIR4433A, ATP6V1C2, SOCS5, FBXO11, SULT6B1, RMND1, ESR1,
MSH6, LINC01126, FTH1P3, THNSL2, SPDYA, HUS1B, CYBRD1, TRMT61B, ATP6V1E2, PREPL, LOC100506274, LOC442028, AGBL5, SENP6, MIR4429, TEKT4, ZFP36L2, PROM1, SELENOI, TMEM214, ADI1, FAHD2B, DDX19B, DBN1, UNC50,
COLEC11, B4GALT7, ABCG5, COA5, CAMKMT, FAM193B, MIR1301, ARID5A, NEURL3, PPP1R21, LOC100505774, DNMT3A, APOB, ZNF654, C3orf38, RMDN2, AKAP12, GCFC2, DDX41, TMED9, LINC01304, FOXN2, PDLIM7, DOK3, SNTG2,
SLC30A3, LOC100506235, CAD, EVA1A, GREB1, PCAT1, ATOH8, MAPRE3, PLGLB2, ITGB1BP1, LOC730268, RGPD2, TMSB10, CRIM1, VSNL1, CCAT1, RAD51AP2, MIR4634, VWA3B, MIR30B, MIR30D, RETSAT, DCPH1, LOC100506014, STRN,
EMILIN1, OST4, MYO6, KHK, CYS1, MRPL19, PDK1, PPM1G, KCMF1, MIR4431, GTF3C2-AS1, GALM, PPP4R3B, LOC100506083, DDX19A, CIB4, CIMIP5, HEATR5B, LOC285074, LOC728554, PPP1CB, RAB1A, MBOAT2, LINC01119, FLJ33534,
LRPPRC, LOC202181, PRKCE, LOC100128340, STON1-GTF2A1L, ANXA4, CGREF1, PHYKPL, STON1, DLX1, DLX2, OXER1, FANCL, HAAO, MCFD2, MYADML, SNRNP27, GMCL1, SLC17A5, PRR30, ADAM17, SLC8A1, PREB, ABHD1, LINC01122,
MPV17, TRIB2, CAPN14, CEBPZ, FOXF2, ABCG8, CEBPZOS, TMEM247, CENPO, SOX11, SLC3A1, MSX2, ASB3, PRKD3, ITGA6, NDUFAF7, PNPT1, LCLAT1, EPAS1, CGGBP1, PLB1, FLJ43763, CIMIP2C, LOC727944, LOC400940,
HNRNPLL, CCDC170, CFAP36, INPP4A, PRR7, ODC1, FAM153A, ATRAID, SLC5A6, LBH, SNORA80B, DTNB, GPR75-ASB3, ELMOD3, GNLY, USP39, SFTPB, C2orf68, HNRNPAB, LOC100506405, NOL10, ATAD2B, BOD1, PCARE, TCF23,
NTSR2, ACTR2, BABAM2, DNAJC5G, TRIM54, UCN, PPM1B, SLC8A1-AS1, CPSF3, LOC285593, LOC100507662, RPS7, RNASEH1-DT, TPO, LINC00487, SMC6, KCNF1, RNASEH1, GEN1, LINC01249, PRR7-AS1, PFN3, F12, GRK6, SLC34A1,
LINC01115, ID2, LOC100653247, ADCY3, YPEL5, ID2-AS1, GTF2A1L, PELI1, RNF130, LRATD1, THUMPD2, THOC3, SRSF7, LOC100506076, MIR3125, SLC1A4, RRM2, VIT, TTC7A, FOXQ1, POMC, ANKRD36, FAM153B, HPCAL1, CAPN13,
CYP1B1-AS1, E2F6, CENPA, HTR1F, SERTAD2, LOC644838, LINC00570, GPRIN1, RGS14, EEF1A1, MTO1, CLIP4, MIR3681, FOXC1, MIR4430, YWHAQ, OOEP, DPPA5, KHDC3L, CLHC1, CNGA3, IAH1, RPS27A, MIR4434, CDKL4,
UBXN2A, MTIF2, AFTPH, TMEM150A, VAMP5, VAMP8, RNF181, TOGARAM2, ADGRF3, CALM2, XDH, DDX43, CGAS, LTBP1, PRORSD1P, CCDC88A, GEMIN6, B3GNT2, MIR5192, GGCX, CAPG, IMPG1, TMEM18, UNC5A, ASXL2,
UGP2, LOC284950, TMEM178A, CYP1B1, EHD3, PROP1, KRTCAP3, NRBP1, IFT172, KCNK12, EML6, MFSD2B, CDHR2, EFEMP1, MIR4445, VPS54, FNDC4, FLJ16171, KCNS3, LGALSL, LOC728819, LOC339807, LOC100507387, LINC01121, MSH2-OT1,
CLTB, TAF1B, GRHL1, FAF2, SRBD1, EIF4E1B, MGAT1, DCDC2C, RNF44, DYNC2LI1, IRF4, PSME4, MIR3682, GPR75, CHAC2, ERLEC1, MXD3, HIGD2A, NOP16, CYRIA, DUSP22, LPIN1, MIR548S, EPHA6, PTRHD1,
MIR4262, MTA3, KIDINS220, LHCGR, HADHB, ACYP2, HK3, LOC100505716, LMAN2, LOC375196, TSPYL6, ARHGEF33, SPTBN1, PLEKHH2, ARL10, KIF3C, PRELID1, CPLX2, SOS1, MRGPRD, CMPK2, SH2D6, OR2Y1, RPL23AP32, SNCB,
KCNQ5, MIR3164, MIR4281, MAT2A, LOC100630918, BIRC6, MIR4261, MIR1271, FEZ2, LOC100288911, RAB24, LOC643201, LOC100505736, SOS1-IT1, LINC00486, FLT4, TTC27, DHX57, RAB10, RASGRP3, RNF144A, YIPF4, SMAP1, LDAH, KIAA1191,
RAPGEF4-AS1, MIR4447, RAPGEF4, CDC42EP3, TP53I3, FKBP1B, WDCP, SF3B6, OSR1, MIR4757, NT5C1B, FAM153CP, DPPA4, LOC100507006, COMMD1, MIR340, DPPA2, IFFO1, STPG4, MSGN1, PUM2, SIMC1, NT5C1B-RDH14, ADCY5, MAP4K3,
SFXN1, MYLK, MIR4263, GCKR, HADHA, CIMIP6, KCNG3, MORN2, LINC01205, CCDC85A, MIR548AD, ALLC, LOC400958, MRGPRF, LOC650157, RSAD2, GRASLND, COX7A2L, RDH14, BCL11A, MORC1, LINC00954, RTN4, LOC100271832, MORC1-AS1,
C3orf85, CCT4, BCYRN1, LINC00488, SHANK2-AS1, EML4, MIR4765, GLIPR1L2, TSPAN17, LOC728730, LOC151760, GAPDH, LINC00901, LOC100506457, CTTN, SRD5A2, NSD1, MIR558, MYLK-AS1, TSLIG3A, WDPCP, LINC00309, GAREM2, RBKS, PFN4,
PPFIA1, WDR35, TTC32, MIR4282, MRPL33, BABAM2-AS1, KCNQ5-AS1, MATN3, DNAJC27-AS1, LOC100506474, KHDC1, EPCAM, HS1BP3, NLRC4, KHDC1L, SP3, NCOA1, B3GAT2, MSH2, DNAJC27, MIR559, HNRNPH1, TPCN2, NECTIN3-AS1, EFR3B,
LOC100129434, NECTIN3, DBIL5P2, NBAS, SPAST, SLC30A6, HP11026, DPY30, LINC02898, ABI3BP, DRD1, MIR4432, TFG, DDX1, MIR548K, MAP3K20, MAP3K20-AS1, RHOB, RIMS1, FAM161A, SCGB3A1, KCNQ5-IT1, GDF7, MDH1, LOC100130171,
OGFRL1, SLC4A1AP, FAM228B, FAM228A, LOC100131373, LOC100507630, MIR1205, CNOT6, LOC388942, HACD2, SUPT7L, LOC100506047, LINC00847, HEIH, FGFR4, LSAMP, LAPTM4A, FLJ31356, NCAPD2, LOC100132215, OTX1, ZFP62, RUFY1, PKDCC, PAPOLG,
SENP7, PLEKHG1, FADD, ITSN2, TUSC7, MIR217, MIR216B, MIR216A, CDCA7, PTPN6, ENO2, ATN1, RNU7-1, C12orf57, MIR30C2, MIR30A, RGS17, LINC00472, XPO1, GPN1, SPATA31H1, CCDC121, ZNF512, IMPG2, FAM25BP,
ANXA8L1, SCARNA10, FOSL2, GMDS, MYH15, LOC100506317, NR1I2, MRPL51, NTF3, MLLT10P1, OR5K4, ZBTB20-AS2, FRG1BP, GFPT2, LOC100134091, PVT1, ANO1, ZNF346, AARS1, KRR1, GLIPR1, MLF2, MIR4796, LTO1, CCDC14,
EHBP1, VAMP1, LINC02912, LINC02584, TOMM70, MIR548AB, SNORA70B, LRRC23, PTMS, GUCA1C, ARB2BP, PCNP, TRMT10C, NIT2, MIR4771-1, CIP2A, CMSS1, ADGRG7, UIMC1, OR5K3, MIR3921, FILIP1L, LOC100287852, CRYBG3, PHB2,
SCARNA12, OR5H2, MIR200C, MIR141, EMG1, DZIP3, ROPN1, LAG3, RASGEF1C, SDC1, POGLUT1, TIMMDC1, TMEM39A, COL8A1, USP34, GSK3B, ZPLD1, TSPAN9, BTNL8, MIR4435-1, LOC100652743, MYCN, MYCNOS, HHLA2, CYTOR,
TAPBPL, ARL6, TAPT1, KCNA5, IFT57, CDCA3, GNB3, USP5, LOC100507560, LPCAT3, CBLB, REL, REL-DT, ARHGAP31, LINC00879, CD80, MAPK9, GABRR3, RIOX2, TMEM45A, KIF21A, CPNE4, MIR198, FSTL1, C1S,
SEC22A, DCBLD2, RETNLB, MIR1206, CD47, CD9, BTNL3, CDC50CP, SHLD2P3, IGSF11-AS1, MIR1207, CC2D2A, BBX, OR5H6, RBP5, C1RL-AS1, LINC00973, ALCAM, PUS10, SCNN1A, TBC1D23, AHSA2P, ST3GAL6, LOC644662, PEX13,
DEMA1, ZBTB11, LOC100128253, LSAMP-AS1, LNP1, FGF3, PLEKHG6, MYEOV, TNFRSF1A, ANO2, ST3GAL6-AS1, GPR156, C1RL, C1R, OR5K1, OR5K2, MRPL3, RNU6-26P, TRIM7, LOC100507546, UPK1B, SNORA58, IGSF11, LRRC58, PLA1A,
TMCC1, SANBR, COX17, POPDC2, FGF4, CLSTN3, LOC339803, TRAT1, TEAD4, LINC00882, ZBTB11-AS1, RPL24, CD27, A2ML1, SUMO1P1, B4GALT4, P3H3, GPR15, ALDH1L1-AS1, KCNA6, CFAP91, ALDH1L1-AS2, SNORD95, RACK1, SNORD96A,
MIR4638, TRIM41, OR2V2, ADPRH, TPI1, RPL13P5, DSTNP2, SPSB2, ALDH1L1, TEX55, SRPRB, LOC100129223, DUBR, CD4, PDIA5, PPP2R3A, CD27-AS1, CLDND1, CCND1, PDCL3P4, GALNT8, OR5AC2, FOXM1, PFDN4, CCDC54,
ITFG2, FKBP4, NRIP2, PIK3R4, RHNO1, TRIM52, FBXO40, L3MBTL4, MIR5704, LOC100132062, OR4F3, TRIM52-AS1, SPICE1, FGF19, PRMT8, OR5H1, DYRK4, OR5H14, SIDT1, CEP97, BOC, HCLS1, GPR162, CFAP44, POLQ,
TF, CPNE8, CFAP44-AS1, CCND2, PROS1, LOC283440, CPOX, RAB6B, GGTLC1, CD96, TULP3, LTBR, LOC100507424, PHC1, NXPE3, CRACR2A, CD86, SEMA5B, BTLA, SLC35A5, ATG3, VWF, FGF6, ALG10B, ZDHHC23,
USF3, CCDC80, DDX47, TMCC1-DT, CCDC191, OR5H15, OR2V1, SYNDIG1, FGF23, C3orf36, CASR, ATP2C1, RIMKLB, PEX7, MIR544B, TIGAR, MSL2, ASTE1, MIR4446, ZBED2, CD200R1, AKAP3, LINC00636, MIR1208, NSUN3,
LINC00635, GOLGB1, RAD51AP1, ARGFX, NDUFB4, PARP15, NFKBIZ, M6PR, FERRY3, FLJ45832, GTF2E1, RABL3, BTNL9, SLCO2A1, LINC01210, SOX14, ILDR1, ARL13B, STX19, PARP14, NAA50, CSTA, HGD, DNAJC13, KCNA1,
DHFR2, GTPBP8, GRAMD1C, MFAP5, AICDA, NOP2, PLCXD2, ETV6, STXBP5L, KLRG1, TMEM17, TRAPPC9, GRIN2B, FOXJ2, MIR5682, MIX23, DZIP1L, IQCB1, EAF2, ALG1L2, FAM162A, A4GNT, QTRT2, HSPBAP1, CDV3,
ARVP6125, FOXL2NB, FOXL2, CASC8, PARP9, GUCY2C, C3AR1, ACKR4, ACAD11, DRD3, WDR5B, KPNA1, ANTXRL, RMP64, LOC100128816, NDUFA9, EPB41L3, ATP6V1A, GAP43, POU5F1P3, DTX3L, LOC100506314, HEBP1, HTR7P1, ZNF80,
CLEC4A, LINC00612, POU5F1B, MUC13, SLC15A2, CD200R1L, TOPBP1, MIR3976HG, SPSB4, PHLDB2, ZIC4, FAM234B, RPL13AP20, FAM86JP, A2M-AS1, PRR23A, PRR23B, PRR23C, NPHP3-ACAD11, UBA5, NPHP3, TAS2R43, SLC49A4, FLJ33581, LOC100129297,
NECAP1, A2M, ALG1L1P, TMEM200C, BORCS5, ZIC1, MIR1204, TRH, MIR3976, CACNA1C-AS1, BCL2L14, MIR567, GCSAM, ESYT3, ACSS1, C3orf52, CD200, H2AJ, BPESC1, APMAP, H4C16, TMEM108, PLBD1, SLC9C1, ERVMER34-1,
LOC100506585, DDX12P, ABCD2, LOC100129550, TAS2R46, LOC728715, LOC440982, GET4, BFSP2, MRAS, TAS2R30, LOC152225, PCCB, PARP11, FAM86HP, OVOS1P, NME9, TAS2R45, LINC00940, CLDN18, LOH12CR2, TIGIT, LOC100507210, TMPRSS7, GSG1,
AKAIN1, ARMC8, NPHP3-AS1, FOXA2, LRP6, DIPK2A, CREBL2, MIR614, TAS2R31, GPRC5A, LOC100506248, SUN1, CST7, LINC00261, PIK3CB, MIR4317, ZBTB20-AS1, DBR1, ZBTB14, LINC00667, SLC2A14, MANSC1, LINC00526, ZBTB20, TMEM52B,
PEX5, SMCO3, WBP11, SLC25A36, AMOTL2, OSBPL11, LOC100129361, OLR1, SNX4, HEG1, PRH1-PRR4, DUSP16, GPR19, LRTM2, CACNA2D4, LOC100653225, DCP1B, KY, ACSM4, GPRC5D, LOC100288778, FAM138D, PAX1, CD163L1, APOLD1,
IQSEC3, GABARAPL1, TAS2R19, PZP, KLRB1, PXYLP1, CD93, C12orf60, ADAP1, ZNF148, LOC642846, CLEC7A, VSX1, TAS2R42, TAS2R68P, MIR613, DNAAF5
